# 3rd ventricle

Organism: Mus musculus
Source: Alliance of Genome Resources curated wild-type expression
Aspect: anatomical structure

Genes expressed here (58):
- Utrn (utrophin): (TS23, RNA in situ) PMID:8589441; (TS20, RNA in situ) PMID:8589441
- Bmp4 (bone morphogenetic protein 4): (TS21, RNA in situ) PMID:9187146
- Ace (angiotensin I converting enzyme): (TS23, RNA in situ) PMID:21267068
- Tbr1 (T-box brain transcription factor 1): (TS27, immunohistochemistry) PMID:33484574
- Fgf8 (fibroblast growth factor 8): (TS20, RNA in situ) PMID:9806931
- Zic2 (zinc finger protein of the cerebellum 2): (TS20, immunohistochemistry) PMID:12799086
- Sfrp2 (secreted frizzled-related protein 2): (TS22, RNA in situ) PMID:9853965
- Ppard (peroxisome proliferator activator receptor delta): (TS28, knock-in reporter)
- Efhc1 (EF-hand domain (C-terminal) containing 1): (TS26, RNA in situ) PMID:18164683; (TS24, immunohistochemistry) PMID:20015616; 1 more
- Alk (anaplastic lymphoma kinase): (TS17, immunohistochemistry) PMID:16458083
- Bbs9 (Bardet-Biedl syndrome 9): (TS23, RNA in situ) PMID:21267068
- Tpbg (trophoblast glycoprotein): (TS22, immunohistochemistry) PMID:15977177
- Grik5 (glutamate receptor, ionotropic, kainate 5 (gamma 2)): (TS28, knock-in reporter)
- Spire2 (spire type actin nucleation factor 2): (TS19, RNA in situ) PMID:20723621
- Lhx2 (LIM homeobox protein 2): (TS19, RNA in situ) PMID:10051612
- Prdm16 (PR domain containing 16): (TS20, RNA in situ) PMID:19853285
- Cdh8 (cadherin 8): (TS26, immunohistochemistry) PMID:22860215
- Cacng4 (calcium channel, voltage-dependent, gamma subunit 4): (TS28, knock-in reporter)
- Ccdc181 (coiled-coil domain containing 181): (TS23, RNA in situ) PMID:21267068
- Gpr19 (G protein-coupled receptor 19): (TS28, knock-in reporter)
- Lrrtm1 (leucine rich repeat transmembrane neuronal 1): (TS23, RNA in situ) PMID:21267068
- Grm7 (glutamate receptor, metabotropic 7): (TS28, knock-in reporter)
- Capn5 (calpain 5): (TS28, knock-in reporter)
- Trps1 (transcriptional repressor GATA binding 1): (TS22, RNA in situ) PMID:14516672
- Foxg1 (forkhead box G1): (TS19, RNA in situ) PMID:7815060
- Nxt1 (NTF2-related export protein 1): (TS21, RNA in situ) PMID:16033648
- Fzd6 (frizzled class receptor 6): (TS28, knock-in reporter)
- Zic4 (zinc finger protein of the cerebellum 4): (TS17, RNA in situ) PMID:15895369
- Mmp17 (matrix metallopeptidase 17): (TS28, knock-in reporter)
- Sorcs1 (sortilin-related VPS10 domain containing receptor 1): (TS20, RNA in situ) PMID:11201086
- Bmp7 (bone morphogenetic protein 7): (TS21, RNA in situ) PMID:9187146
- Il11ra2 (interleukin 11 receptor subunit alpha 2): (TS20, RNA in situ) PMID:1283314
- Axl (AXL receptor tyrosine kinase): (TS28, knock-in reporter)
- Rnf2 (ring finger protein 2): (TS21, RNA in situ) PMID:16786585
- Dag1 (dystroglycan 1): (TS20, RNA in situ) PMID:8589441; (TS23, RNA in situ) PMID:8589441
- Foxd1 (forkhead box D1): (TS15, RNA in situ) PMID:7815060
- Rbm15 (RNA binding motif protein 15): (TS21, RNA in situ) PMID:16033648
- Pdcd1lg2 (programmed cell death 1 ligand 2): (TS28, immunohistochemistry) PMID:23090063
- Serpinb1b (serine (or cysteine) peptidase inhibitor, clade B, member 1b): (TS23, RNA in situ) PMID:21267068
- Pou4f2 (POU domain, class 4, transcription factor 2): (TS21, knock-in reporter) PMID:31197108
- Kmt2d (lysine (K)-specific methyltransferase 2D): (TS26, RNA in situ) PMID:31228576
- Bmp6 (bone morphogenetic protein 6): (TS21, RNA in situ) PMID:9187146
- Sspo (SCO-spondin): (TS28, immunohistochemistry) PMID:12909363
- Wnt2b (wingless-type MMTV integration siteWNT): (TS23, RNA in situ) PMID:15164427
- Slc22a6 (solute carrier family 22 (organic anion transporter), member 6): (TS28, knock-in reporter)
- Gja1 (gap junction protein, alpha 1): (TS24, immunohistochemistry) PMID:7771689
- Gpr50 (G-protein-coupled receptor 50): (TS26, immunohistochemistry) PMID:22860215
- Nes (nestin): (TS27, immunohistochemistry) PMID:18366138
- Prrx1 (paired related homeobox 1): (TS27, RNA in situ) PMID:7577675
- Hnrnpa0 (heterogeneous nuclear ribonucleoprotein A0): (TS21, RNA in situ) PMID:16033648
- Slc22a12 (solute carrier family 22 (organic anion/cation transporter), member 12): (TS28, knock-in reporter)
- Fn1 (fibronectin 1): (TS17, immunohistochemistry) PMID:8937746
- Neo1 (neogenin): (TS26, RNA in situ) PMID:9441666
- Bub1 (BUB1, mitotic checkpoint serine/threonine kinase): (TS23, RNA in situ) PMID:21267068
- Bmp5 (bone morphogenetic protein 5): (TS21, RNA in situ) PMID:9187146
- Tpp1 (tripeptidyl peptidase I): (TS28, knock-in reporter)
- H1f10 (H1.10 linker histone): (TS24, immunohistochemistry) PMID:28766996
- Dmd (dystrophin, muscular dystrophy): (TS23, RNA in situ) PMID:8589441; (TS20, RNA in situ) PMID:8589441

Further genes annotated to more specific terms (56):
Smad1, Vegfa, Epha2, Id2, Abca2, Six6, Dll4, Crabp2, Ntrk2, Six3, Dmrta2, Id3, Cdkn1c, Rnd3, Lrp10, Fzd5, Scube1, Notch2, Wnt16, Gpc4, Tgfb2, Necab2, Olig2, Dtna, Spred2,
Wnt11, Trim71, Crnde, Id4, Lhx3, Efna5, Fut4, Mmp9, Atxn3, Hs6st1, Dkk3, Lamb1, Tbx3, Tbx2, Eya2, Atp1b1, Rax, Maf, Lhx4, Tead1, Lama1, Foxj1, Id1, Stra6, Gas1,
Col2a1, Pclaf, Fgf10, Eya1, Sparc, Pax2

Identifier: EMAPA:16900
Parent terms: is a brain ventricle; part of future diencephalon; part of diencephalon
Child terms with annotated genes: infundibular recess of 3rd ventricle (35); diencephalic part of interventricular foramen (1); optic recess (11); 3rd ventricle ependyma (16)
